GO term: ATPase inhibitor activity
Species: Rattus norvegicus
Database: Gene Ontology annotations
Description: Binds to and stops, prevents or reduces an ATP hydrolysis activity.
Identifier: GO:0042030
Synonyms: adenosinetriphosphatase inhibitor
Parent terms: is a molecular function inhibitor activity
Aspect: molecular function
Evidence codes: IBA biological aspect of ancestor; IDA direct assay; IEA electronic annotation; ISO sequence orthology; ISS sequence or structural similarity

Genes annotated directly (4):
- Pln (phospholamban): enables, IDA PMID:12403631; IEA; IBA; ISO
- ENSRNOG00000062699: enables, IEA
- Atp5if1 (ATP synthase inhibitory factor subunit 1): enables, IDA PMID:8442667; IEA; ISS; IBA; 1 more
- Fnip1 (folliculin interacting protein 1): enables, IBA; IEA; ISO

Genes annotated directly: enables, ISO (4):
- Hdac6 (histone deacetylase 6)
- Tsc1 (TSC complex subunit 1)
- Fnip2 (folliculin interacting protein 2)
- Agrn (agrin)
